Organism: Homo sapiens
Source: miEAA, GO Annotations indirect mature

microRNAs (39):
- hsa-miR-1197
- hsa-miR-1233-3p
- hsa-miR-1275
- hsa-miR-130b-3p
- hsa-miR-1343-5p
- hsa-miR-149-5p
- hsa-miR-191-5p
- hsa-miR-19a-3p
- hsa-miR-19b-3p
- hsa-miR-210-3p
- hsa-miR-23a-3p
- hsa-miR-23b-3p
- hsa-miR-24-3p
- hsa-miR-27a-3p
- hsa-miR-27b-3p
- hsa-miR-324-3p
- hsa-miR-335-5p
- hsa-miR-339-5p
- hsa-miR-3689d
- hsa-miR-377-3p
- hsa-miR-4447
- hsa-miR-4472
- hsa-miR-4525
- hsa-miR-4665-5p
- hsa-miR-4723-5p
- hsa-miR-5010-5p
- hsa-miR-5680
- hsa-miR-5698
- hsa-miR-6134
- hsa-miR-615-3p
- hsa-miR-625-5p
- hsa-miR-6799-5p
- hsa-miR-6825-5p
- hsa-miR-6827-5p
- hsa-miR-6851-5p
- hsa-miR-6870-5p
- hsa-miR-7111-5p
- hsa-miR-92a-2-5p
- hsa-miR-939-5p

microRNA set: ganglioside GM2 binding (GO:1905574)
